# ZGPAT (zinc finger CCCH-type and G-patch domain containing)

Organism: Homo sapiens
Source: ChEA3 tissue library, brain
Content: genes co-expressed with the factor in samples of this tissue

Co-expressed genes (300):
INTS1, PLEC, PNPLA6, TMEM259, RP11-1212A22.1, ACADVL, LENG8, ANAPC2, BSG, RUSF1, SPEG, PKD1P1, RP11-958N24.1, SNRNP70, PRRC2A, OGFR, PRKCSH, SCAF1, TAOK2, ACAP3, CAPN1, NUMA1, ARHGDIA, NCOR2, CLPTM1,
CALCOCO1, MIB2, SPATA20, MAPK8IP3, NDST1, TSSK5P, SLC34A3, ARFGAP1, ARHGEF2, MAN1B1, FURIN, PPP6R1, CIC, ADAM15, MINK1, KIFC3, PSAP, BIN1, MPRIP, TUBGCP6, RPS6KA4, TESK1, CEP170B, PLEKHG5, NDOR1,
CTSD, NUCB1, U2AF2, MICAL3, EXOC7, GPC1, IZUMO4, LTBP3, SBF1, RAVER1, ATN1, PFKP, IDUA, LMTK3, MAF1, TMEM132A, SGSM2, FKBP8, CUL9, WASH5P, SMG5, KLC2, OGDH, PFKL, ATP6AP1,
C15orf62, DVL1, GRK2, MYO9B, STRN4, USP5, MLF2, SUN2, IRF2BP1, EVI5L, CLIP2, ACTN4, ZSWIM8, TFE3, PICK1, GPAA1, PKM, PYGB, ZC3H7B, AP2M1, DPP7, UBA1, TBC1D9B, PPP1R12C, SPTBN4,
GDI1, PPAN-P2RY11, PLD3, RAB5C, TNFRSF14, NACC1, BTBD2, PKD1, PIP5K1C, PITPNM1, KMT2D, PIEZO1, APLP1, AKT1, NEURL4, KIFC2, IGSF8, HDAC5, GGT7, ZYX, ADGRB2, CENPT, HDAC10, MAP4, GIPC1,
INF2, GRIPAP1, MEGF8, ANKRD52, GNB1, CSRP1, SREBF2, ARHGEF17, SH3PXD2A, FLOT1, PLCH2, PACS1, GRINA, MAST1, LRRC32, GAK, MAFK, YJEFN3, RAI1, RUSC2, SSH3, CLUH, ARHGEF1, ITM2C, ABTB1,
PRR12, PTPA, DCTN1, MROH1, MGRN1, NPIPA1, RAB1B, LRP1, WNK2, SFXN3, MMP28, XAB2, MAZ, EHBP1L1, PKN1, SLC9A3, AGRN, ZMIZ2, CAPNS1, DMPK, ADD1, ABCA3, NISCH, USP20, MAN2A2,
HK1, TRIO, PPFIA3, TRIM28, PLXNB2, TPD52L2, ANKRD24, POLR2A, LY6E, SHISA4, HIP1R, GANAB, ISY1-RAB43, PPP2R5B, SYMPK, ZNF865, TMEM184B, ATG2A, RP11-5A19.5, CCDC78, RIPOR1, TMEM94, BOK, GSK3A, ENTPD6,
DGKZ, MICAL2, STX1A, MBOAT7, TSPYL2, PITPNM2, TSPOAP1, SKIC2, ARHGAP23, SLC4A2, TOM1L2, AP2A1, MYO18A, TEKTIP1, LASP1, KCNT1, FBXW5, ALDOA, SBNO2, PKD1P5, SIN3B, APLP2, RTEL1, HGS, APBB1,
GIGYF1, JADE2, GAS2L1, MAN2C1, ATP13A2, SHANK1, DNAJC5, TNK2, ANXA6, ROGDI, MTSS2, CACNA1I, TSC22D4, MAP2K2, ADAMTS10, SNX32, ERF, TICAM1, LDB1, HPCAL1, CDC42EP1, MCF2L, B4GALNT4, PNPLA7, SPTBN2,
CHD5, ZBTB47, TTBK1, CTIF, CNOT12, TMBIM1, GRIK5, PLXND1, GBF1, CAMSAP3, SDF4, NLGN2, NPEPL1, CC2D1A, TRIM3, ACTR1B, ARF5, ACO2, ZBTB7B, TLN1, DNAH1, LLGL1, KRTAP5-1, RAB11FIP3, SLC26A1,
FBRS, CELSR3, GIT1, RIC8A, CTSF, ATXN7L3, BLTP2, CICP14, DAB2IP, GRIN1, NFE2L1, PACS2, MLLT6, NAPA, ADGRL1, ADGRB1, BAG6, SEPTIN5, NACAD, CACNA1B, PCDH1, GNA11, DGCR2, PLCG1, SRRM2
